# Testicular Atrophy

Organism: Homo sapiens
Source: Enrichr library GeDiPNet 2023
Set type: genes associated with a disease
Resource: http://gedipnet.bicnirrh.res.in/

Genes (13):
ANOS1, AR, BMP2, DMPK, FSHB, HFE, HPRT1, NHP2, POLG, SMS, TEX11, TP53, WFS1
